Organism: Homo sapiens
Source: Harmonizome dataset DGIdb Drug Targets 2026
Set type: drug
Association: protein-drug associations by data aggregation and curation
Measurement: association by data aggregation

Genes (20):
- GABRR2 (gamma-aminobutyric acid type A receptor subunit rho2)
- GABRR3 (gamma-aminobutyric acid type A receptor subunit rho3)
- GABRR1 (gamma-aminobutyric acid type A receptor subunit rho1)
- GABRG1 (gamma-aminobutyric acid type A receptor subunit gamma1)
- GABRE (gamma-aminobutyric acid type A receptor subunit epsilon)
- GABRD (gamma-aminobutyric acid type A receptor subunit delta)
- GABRB3 (gamma-aminobutyric acid type A receptor subunit beta3)
- GABRB1 (gamma-aminobutyric acid type A receptor subunit beta1)
- GABRG2 (gamma-aminobutyric acid type A receptor subunit gamma2)
- GABRP (gamma-aminobutyric acid type A receptor subunit pi)
- GABRG3 (gamma-aminobutyric acid type A receptor subunit gamma3)
- TSPO (translocator protein)
- GABRA3 (gamma-aminobutyric acid type A receptor subunit alpha3)
- GABRA5 (gamma-aminobutyric acid type A receptor subunit alpha5)
- GABRA2 (gamma-aminobutyric acid type A receptor subunit alpha2)
- GABRA1 (gamma-aminobutyric acid type A receptor subunit alpha1)
- GABRQ (gamma-aminobutyric acid type A receptor subunit theta)
- GABRB2 (gamma-aminobutyric acid type A receptor subunit beta2)
- GABRA4 (gamma-aminobutyric acid type A receptor subunit alpha4)
- GABRA6 (gamma-aminobutyric acid type A receptor subunit alpha6)

Gene list: QUAZEPAM
Link: https://dgidb.org/results?searchType=drug&searchTerms=QUAZEPAM
